Set: negative regulation of nucleotide biosynthetic process
Species: Homo sapiens
Database: Harmonizome dataset GO Biological Process Annotations 2015
Description: Any process that stops, prevents, or reduces the frequency, rate or extent of the chemical reactions and pathways resulting in the formation of nucleotides. (Gene Ontology, GO_0030809)
Link: http://amigo.geneontology.org/amigo/term/GO:0030809
Set type: biological process

Genes (36):
- PID1 (phosphotyrosine interaction domain containing 1)
- NHERF4 (NHERF family PDZ scaffold protein 4)
- GALR3 (galanin receptor 3)
- GALR1 (galanin receptor 1)
- CCR2 (C-C motif chemokine receptor 2)
- AKAP6 (A-kinase anchoring protein 6)
- PALM (paralemmin)
- LTB4R2 (leukotriene B4 receptor 2)
- GPR87 (G protein-coupled receptor 87)
- FLCN (folliculin)
- HTR1B (5-hydroxytryptamine receptor 1B)
- GALR2 (galanin receptor 2)
- PDE2A (phosphodiesterase 2A)
- GABBR2 (gamma-aminobutyric acid type B receptor subunit 2)
- GABBR1 (gamma-aminobutyric acid type B receptor subunit 1)
- P2RY13 (purinergic receptor P2Y13)
- HRH3 (histamine receptor H3)
- OPRM1 (opioid receptor mu 1)
- NPR3 (natriuretic peptide receptor 3)
- DRD3 (dopamine receptor D3)
- APLP1 (amyloid beta precursor like protein 1)
- GRM7 (glutamate metabotropic receptor 7)
- GNAI3 (G protein subunit alpha i3)
- GRM3 (glutamate metabotropic receptor 3)
- HRH4 (histamine receptor H4)
- GRM8 (glutamate metabotropic receptor 8)
- EDN1 (endothelin 1)
- EDNRA (endothelin receptor type A)
- NPY2R (neuropeptide Y receptor Y2)
- DRD2 (dopamine receptor D2)
- DRD4 (dopamine receptor D4)
- EDNRB (endothelin receptor type B)
- GNAI2 (G protein subunit alpha i2)
- PRKCA (protein kinase C alpha)
- GRM2 (glutamate metabotropic receptor 2)
- ADRA2A (adrenoceptor alpha 2A)
